Physiological factors
Homo sapiens, Harmonizome dataset Reactome Pathways 2024

Link: https://reactome.org/PathwayBrowser/#/R-HSA-5578768
Set type: pathway
Association: protein-pathway associations from curated pathways
Measurement: association by literature curation

Genes (14):
- CORIN (corin, serine peptidase)
- GATA4 (GATA binding protein 4)
- NPR2 (natriuretic peptide receptor 2)
- TBX5 (T-box transcription factor 5)
- HIPK2 (homeodomain interacting protein kinase 2)
- NKX2-5 (NK2 homeobox 5)
- WWTR1 (WW domain containing transcription regulator 1)
- NPR1 (natriuretic peptide receptor 1)
- CES1 (carboxylesterase 1)
- KAT2B (lysine acetyltransferase 2B)
- MME (membrane metalloendopeptidase)
- NPPA (natriuretic peptide A)
- NPPC (natriuretic peptide C)
- HIPK1 (homeodomain interacting protein kinase 1)
